Organism: Homo sapiens
Source: Enrichr library DisGeNET
Set type: genes associated with a disease
Resource: https://www.disgenet.org

Genes (11):
- ADRA1A (adrenoceptor alpha 1A)
- ALG10 (ALG10 alpha-1,2-glucosyltransferase)
- GOLGA2 (golgin A2)
- HSP90AA1 (heat shock protein 90 alpha family class A member 1)
- KCNA3 (potassium voltage-gated channel subfamily A member 3)
- KCNE1 (potassium voltage-gated channel subfamily E regulatory subunit 1)
- KCNH2 (potassium voltage-gated channel subfamily H member 2)
- KCNQ1 (potassium voltage-gated channel subfamily Q member 1)
- RAB11B (RAB11B, member RAS oncogene family)
- SCD (stearoyl-CoA desaturase)
- SCN5A (sodium voltage-gated channel alpha subunit 5)

Gene list: Long Qt Syndrome 2
